antibody staining increased WBPhenotype:0000426
Caenorhabditis elegans, WormEnrichr library Phenotypes WormBase 2018

Set type: genes associated with a phenotype

Genes (17):
clr-1, egl-15, met-2, mom-1, mrpl-9, pry-1, rab-7, rbx-1, rpn-10, skr-1, sod-1, sod-5, tax-6, top-3A, unc-47, vab-1, W03C9.5
